microRNA set: negative regulation of DNA-binding transcription factor activity (GO:0043433)
Species: Homo sapiens
Database: miEAA, GO Annotations mature

microRNAs (14):
hsa-miR-199a-5p, hsa-miR-125a-5p, hsa-miR-892b, hsa-miR-133b, hsa-miR-508-3p, hsa-miR-498-5p, hsa-miR-101-3p, hsa-let-7e-5p, hsa-miR-26a-5p, hsa-miR-613, hsa-miR-1-3p, hsa-miR-128-3p, hsa-miR-9-5p, hsa-miR-144-3p
